regulation of T cell anergy
Sus scrofa, Gene Ontology annotations

Any process that modulates the frequency, rate, or extent of T cell anergy.

Identifier: GO:0002667
Synonyms: regulation of T lymphocyte anergy; regulation of T-cell anergy; regulation of T-lymphocyte anergy
Parent terms: is a regulation of T cell tolerance induction; is a regulation of lymphocyte anergy
Regulates: regulates T cell anergy
Aspect: biological process
Evidence codes: IEA electronic annotation

Genes annotated directly (2):
- PHLPP1 (PH domain and leucine rich repeat protein phosphatase 1): involved in, IEA
- FOXP3 (forkhead box P3): involved in, IEA
